GO term: 3'-5'-DNA exonuclease activity
Species: Candida albicans SC5314
Database: Gene Ontology annotations
Description: Catalysis of the sequential cleavage of mononucleotides from a free 3' terminus of a DNA molecule.
Identifier: GO:0008296
Synonyms: 3'-5' exodeoxyribonuclease activity; 3'-5'-exodeoxyribonuclease activity
Parent terms: is a 3'-5' exonuclease activity; is a DNA exonuclease activity, producing 5'-phosphomonoesters
Child terms with annotated genes: single-stranded DNA 3'-5' DNA exonuclease activity (2); double-stranded DNA 3'-5' DNA exonuclease activity (1)
Aspect: molecular function
Evidence codes: IBA biological aspect of ancestor; IEA electronic annotation

Genes annotated directly (3):
- CAALFM_CR01550CA (3'-5'-exodeoxyribonuclease): enables, IBA
- MRE11 (MRX complex nuclease subunit): enables, IEA
- POL3 (DNA-directed DNA polymerase delta): enables, IBA

Further genes annotated to more specific terms (3):
POL2, APN2, CAALFM_C601550CA
